Organism: Caenorhabditis elegans
Source: Alliance of Genome Resources curated wild-type expression

Genes expressed here (27):
- ceh-51 (Homeobox protein ceh-51): (Nematoda Life Stage, in situ reporter) PMID:19605496
- gsr-1 (Glutathione reductase, mitochondrial): (Nematoda Life Stage, in situ reporter) PMID:27117030
- hlh-1 (Myoblast determination protein 1 homolog): (Nematoda Life Stage, immunohistochemistry) PMID:2175254
- hlh-25 (Helix-loop-helix protein 25): (Nematoda Life Stage, in situ reporter) PMID:15737937
- hlh-27 (BHLH domain-containing protein): (Nematoda Life Stage, in situ reporter) PMID:15737937
- hlh-28 (BHLH domain-containing protein): (Nematoda Life Stage, in situ reporter) PMID:15737937
- hlh-29 (BHLH domain-containing protein): (Nematoda Life Stage, in situ reporter) PMID:15737937; (Nematoda Life Stage, in situ reporter) PMID:15935776
- inx-3 (Innexin-3): (Nematoda Life Stage, immunohistochemistry) PMID:12679112
- lit-1 (Serine/threonine kinase NLK): (Nematoda Life Stage, in situ reporter) PMID:15066285
- med-1 (GATA-type domain-containing protein): (Nematoda Life Stage, in situ reporter) PMID:11463373
- mes-3 (Polycomb protein mes-3): (Nematoda Life Stage, immunohistochemistry) PMID:11729149
- mrg-1 (Mortality factor related protein 1): (Nematoda Life Stage, immunohistochemistry) PMID:17215300
- nhr-2 (Nuclear hormone receptor family member nhr-2): (Nematoda Life Stage, in situ reporter) PMID:9133437; (Nematoda Life Stage, immunohistochemistry) PMID:9133437
- nit-1 (CN hydrolase domain-containing protein): (Nematoda Life Stage, in situ reporter) PMID:15581881
- pal-1 (Homeobox protein pal-1): (Nematoda Life Stage, immunohistochemistry) PMID:8861906
- plp-1 (Transcriptional activator plp-1): (Nematoda Life Stage, immunohistochemistry) PMID:19084000
- ref-1 (Regulator of fusion ref-1): (Nematoda Life Stage, in situ reporter) PMID:15935776
- scc-1 (Sister chromatid cohesion protein 1): (Nematoda Life Stage, immunohistochemistry) PMID:12808038
- sdz-1 (Skn-1 dependent zygotic transcript 1 protein): (Nematoda Life Stage, in situ reporter) PMID:15581881
- sdz-31 (SKN-1 Dependent Zygotic transcript): (Nematoda Life Stage, in situ reporter) PMID:15581881
- sdz-33 (F-box associated domain-containing protein sdz-33): (Nematoda Life Stage, in situ reporter) PMID:15581881
- sdz-36 (SKN-1 Dependent Zygotic transcript): (Nematoda Life Stage, in situ reporter) PMID:15581881
- sdz-38 (C2H2-type domain-containing protein): (Nematoda Life Stage, in situ reporter) PMID:15581881
- sdz-4 (F-box domain-containing protein): (Nematoda Life Stage, in situ reporter) PMID:15581881
- sem-2 (Transcription factor sem-2): (Nematoda Life Stage, in situ reporter) PMID:15737937
- sun-1 (Sun domain-containing protein 1): (Nematoda Life Stage, immunohistochemistry) PMID:15100407
- tbx-35 (T-box transcription factor tbx-35): (Nematoda Life Stage, in situ reporter) PMID:16831832; (Nematoda Life Stage, in situ reporter) PMID:15737937; 1 more

Structure: MSp
embryonic cell
Identifier: WBbt:0005912
Parent terms: is a embryonic cell
